GATA1 (GATA binding protein 1) (part 2 of 5)
Homo sapiens, TFLink, small- and large-scale evidence

Targets, continued:
ATRN, SYT11, ZNF10, SH3BP5L, WIZ, CZIB, MPZL2, TNS3, ANKRD63, MPP1, PHTF2, GUCY1B1, KRT76, VCP, PGPEP1, AXDND1, ZNF254, MYLK3, ARG1, TAF11, SIL1, NALF1, GRB14, RPS9, KLC2,
KAT2A, TBX18, TDRD10, PPP1R12B, SLC1A5, GNB1L, TBC1D2, TRIM45, MYH7B, COL9A3, PLAA, GINS3, ATP12A, ZBTB39, GOLGA7, AKR1C3, INSIG1, ZNF529, SNRPE, NXF1, EPDR1, CALD1, RSU1, CEP152, C4orf46,
FERMT2, TRMU, GJD3, DQX1, PBK, CHST10, PCED1B, NKTR, ACAD11, RTN4, EP400P1, HGSNAT, IGDCC4, KISS1R, KLF7, ZFP36, EIF3C, TMEM238, LETM2, SOCS7, RHNO1, TCHP, SYT8, ENTPD8, ASB10,
PRSS51, SLC5A3, EMB, CCDC88A, DNAI4, PHC2, CA2, SQSTM1, TRGV10, HNRNPA1, APOC2, TET2, CLCA1, RPRML, TARBP1, DGKE, RTEL1, TMEM150A, LRRC25, WDR26, MXRA7, STARD4, TAL2, LZTS2, EIF4G3,
AK2, TMF1, COX6A1, CYB5R3, CHRNA2, NFATC1, TRIP11, UBE2D1, KAT6A, OSGIN1, MAP2K4, AKT3, COMMD3, SLC2A13, GAB2, AZIN1, DSTN, MACF1, NSMCE4A, NECTIN1, ITPRIP, LBR, OR7A17, ZIC3, SFTPC,
AMN1, EHHADH, SLC10A3, LAMTOR1, DRC12, SS18L1, GABRR1, BMERB1, GMEB1, CLIC3, KLHL20, WIPF3, CALN1, PLOD3, ZSCAN5B, SEMA4F, HEATR6, ALG9, CD320, ZMIZ2, ZNF628, LRP6, ZNF526, ZNF644, CCR8,
ATP6V1A, SDE2, GRIA1, PPP1R13B, BANP, INTS5, ARHGEF38, ALDH1L2, AP5M1, ANAPC2, ADI1, TSSK6, GLYR1, WFIKKN2, MRPL24, PPIL2, ZDHHC24, HEXA, SAGE1, FAM171B, HPGD, PLPBP, ZNF169, PDC, JMJD1C,
RALGAPA1, ZBTB9, RWDD4, H2BC3, COX17, TIGD3, DBP, TRAJ23, MIEN1, ZBTB11, RPL10A, ZNF251, FANCM, CD300H, ANAPC7, DENND2C, HASPIN, COPE, NCF4, OR10A2, C1orf35, LETM1, KLHL18, STX3, IMMT,
PSPN, RGS12, SYP, PET117, MAST2, RBFA, TRIM56, MCRIP2, LORICRIN, USP7, PARD6G, ANO8, IL9R, SELENOS, LINC02897, NEIL3, SLC7A5, GRK5, FOXO3, UTP14A, LSM1, TRAV8-4, TMEM39B, TRAF7, MUC21,
PRSS1, LYNX1, CNST, ATP1A1, SDS, TAF15, METTL2B, RPN2, CHRNA9, RNF25, UBOX5, MACIR, PRKAA1, SCN2A, HACD4, UIMC1, ZNF76, FOXJ2, THBS4, ERAS, NOP10, ZNF396, TSPAN1, ATP23, SGK1,
IRGM, STK38, USF1, LRAT, PLPPR2, TOP2B, PCMT1, B9D1, MYH10, TRAIP, DAOA, HAGH, AP1M2, AMT, MSRA, UBE2Z, PGAM1, CDAN1, INTU, SLC1A2, PPP1R3E, GNPDA1, RTN4RL2, PEAK3, ANP32E,
XCL2, MED18, GFRA2, FSCN1, EXPH5, EPPK1, MMP25, CDIP1, MAN2B2, IL12A, STK32C, KIAA1958, COG1, EXOSC9, MAPRE3, NUDT7, BTBD9, SNRK, ILK, TRIM58, YEATS2, STK10, TOMM7, MALSU1, ZSWIM6,
CCDC9, GIMAP6, FGD3, DMBX1, WAS, MCM6, PHLDB2, UNC13D, NACA, CNTFR, ECHDC3, MARS1, ANKRD13C, IDO1, RAB11A, GTF2A2, GCSAM, TLE3, ZNF34, CLDN12, YJU2, CEP57, ANAPC4, UBE2Q2, TM2D1,
EEF1A1, ZBTB7C, DES, H2BC14, ZNF625-ZNF20, RBBP5, NOD2, CCDC83, RASAL2, ESYT3, FURIN, LRRC8D, ESCO1, ZNF605, PTAFR, OXLD1, RND1, CCDC7, MYO1F, BIVM, MATCAP1, STRADA, PHF2, TIA1, PIH1D2,
KLKB1, AQP1, PROCR, BAG5, LCAT, POU3F1, PEF1, IGLJ6, RO60, RPL19, AMOTL2, APPL1, RBM47, S100A4, CHST14, CCN5, LAMA5, TMEM167A, CFTR, CRIPAK, FADD, EPX, DDX23, ZFHX4, LBX2,
SEC22B, BROX, RUNDC3B, STXBP2, CHRM3, RASSF8, PEAK1, SFN, GDE1, ALDH2, MEGF9, TLN2, BAIAP2L1, OS9, CLPS, PRKD1, DENR, AGER, SGK2, CNIH2, ARL9, ZNF711, MMP20, C14orf119, PUS1,
SMPD3, EPO, LMNB2, ZNF845, USP47, C2orf42, N4BP2L2, RDH10, HERPUD1, MEIG1, IL1R2, PRRG3, OARD1, GPAT4, C1GALT1C1, FBXL16, ZNF24, TARBP2, SPOCK1, NUCLEOLIN, MXI1, TRIM61, POLR3GL, ZFP28, HNRNPC,
HM13, RAB10, RPGRIP1, UBTD1, CUX1, GNA12, DNAH14, MYEOV, EIF1, PASK, ARID3A, P2RX3, CHAF1B, SAXO4, MPC2, PTCH2, KIAA1328, SLC38A12, SLC2A10, C19orf33, GTF2B, CBX3, ZFYVE1, H2BC26, RCE1,
QTGAL, TNXB, DAG1, RARA, SLC26A7, CDK8, CBR4, SLC6A12, ZNF546, HLA-C, TGFBR2, ACADSB, SLC35G5, ME3, AVPR1B, HNRNPF, CETN2, H2BC9, MCM10, SLC35D1, ARIH2OS, CBX8, NNMT, IER3, DSE,
TUBB3, DOCK5, PHPT1, CEP128, GCHFR, SDHAF4, NAXD, RPP25L, RASSF6, SOAT1, ANPEP, CFAP70, SEPTIN3, ALPK1, NPHP4, YOD1, PSMA2, APOC3, DUSP23, LRP11, ROBO1, MECR, IFITM2, PAFAH1B2, APOBEC3B,
DHX9, TRAPPC1, TPMT, SAP30L, MLLT3, OR10P1, SP100, ABCB6, NR1I3, FAF1, GLTP, ZW10, OBSL1, KIF12, SYT2, GTF2I, CLIC5, SNX16, PRSS54, RNASE10, TMOD4, ZNF32, ALG10, KAT5, TCHH,
KAT6B, OR10J5, PACSIN1, MIER3, IGDCC3, BCHE, EIF1AY, ZNF724, SEZ6, TRMT11, FERRY3, TUBA4A, HMGN4, TRIP6, KARS1, TAS2R40, MRPS18A, TYW5, ZNF25, LTBR, POFUT3, PAIP2, NHLH2, ATF6, MRPL39,
ULK3, RP2, ZNF423, EIF4A1, PDP2, EXOC3, DNMT3B, CAPN12, CHRD, TMC1, MBNL1, EPB41, RBM33, PEDS1-UBE2V1, PLAC8, HELQ, TERF1, ZBTB7A, ERF, CSTF2, IFNGR2, CNGA3, RHOG, PTOV1, DDX3Y,
CRELD2, RIPK4, MORF4L2, ANKS1B, PRMT2, CEP192, ZNF697, ACTR5, ERCC4, GDF1, SPINK9, NID2, RNF139, SMC3, MAST4, SYT5, ARC, ZNF43, KLK2, CNIH1, PTDSS1, RPL29, IRF4, DGUOK, NDUFA1,
SAP18, CEP290, MAML2, BID, MRPS12, LRFN1, SMARCD3, GEMIN5, IPO4, NEURL1B, CEP170B, LEF1, TRAV27, ADCY8, PHF8, ZNF35, H2AZ1, FRRS1L, RNF207, TREH, SIM1, TUBG2, ERCC6L, PBDC1, GFUS,
EPHA4, SEPHS2, PSRC1, SHMT2, ARHGAP31, GSS, CCDC68, SYCP2L, TRIM39, AP1S2, ZNF780A, CLCF1, ZNF71, FBLN1, IDUA, RDX, RADIL, GUF1, CHIT1, ZCCHC9, CSRP1, EFNA2, SYCE2, ADAMTS3, WDR5,
CKS1B, MNT, GADD45A, PPP4R1, TEFM, MPLKIP, CRNKL1, MSLNL, MC5R, SETD9, PPP1R3F, MINDY2, FAM181B, UNG, MECOM, MCMBP, GOLGA5, NEDD8-MDP1, EPCIP, AKR1B1, NEUROD2, C11orf16, ATP6V0C, MARCHF9, TMEM8B,
DMWD, NANS, KCNMB3, IGLC7, ANKEF1, KATNAL1, IGLJ7, MYO5B, GAN, LRRC42, C3orf49, MMACHC, LRTM1, ARHGAP11A, RAD51B, FAM149A, LGR6, TPM3, PLPP6, ARID3B, EFNA4, GLOD5, SERBP1, KDM5A, TINAGL1,
RNF212B, ERCC6L2, AGBL4, TMEM106B, CDH8, ZNF630, AP5Z1, MTFR1L, ZHX2, GPHN, BOP1, MCRIP1, ZCCHC24, OLIG3, SFMBT1, IGSF22, CUBN, PTK6, ASB16, NKAIN4, TPD52L1, CLEC2L, KDELR2, GRB2, GPN1,
MRPL27, HSD17B14, ALDH3B1, TMEM80, TMEM181, CYP1A2, CASS4, C9orf72, CDK6, TRGJP2, CCDC106, KLHL27, MEA1, TBX15, LYRM4, ARFGEF3, LRRC20, LGALS7, ZNF761, MSH5, ENC1, FLOT1, P3H4, CCNP, IGLV3-19,
GATAD2A, TXNDC8, ZSCAN16, ZC3H7A, MMS22L, MGST1, RNF17, DSC3, PIKFYVE, BICD2, ARHGAP26, NPIPB8, UTP15, FCGRT, OGG1, ZNF234, PGAP4, PLEKHA6, RAB5C, ZNF830, CCDC6, TMEM9B, TUBB2B, KRABD4, NBN,
SLC27A1, SERPINF1, DENND4A, EPS8L3, ZNF107, ZNF488, NR2C2, UTP3, DNAJC27, TSHR, CD3G, CEP295, MOGAT2, TAF1D, TELO2, ZNF852, ZMAT3, TLR4, NFU1, NLRC5, GLA, DYNC1I1, PTPN20, HIGD1A, FBXW8,
SCMH1, ZNF181, EXO5, GPS1, TMEM216, CYTH2, EGFL8, RPS6KA1, SLC12A9, USP4, ZMYND8, CALU, SCML2, CEACAM7, WDPCP, DNAJA4, DOK6, TTC29, CAP1, GATAD2B, KCMF1, CMTR2, MPHOSPH6, FAAP24, AKT1S1,
SYNC, STX2, ADGRE1, WNT4, MYT1L, STAMBP, LPP, PMEPA1, COP1, LGR5, RTL8A, MYBPHL, GDPD5, ST3GAL1, AKAP19, CD53, ZNF184, ERV3-1, VAPA, PPCS, SNED1, ASPNAT, MAN1C1, CTSO, CACNA1H,
LMTK3, ZBED5, PI16, PITPNM3, TRANK1, SLC22A1, OR4N5, HILPDA, POLR2B, ABHD14A, CST9, FBXL9P, TPK1, SEC61A2, POMT2, PMPCA, ITK, TUFM, DENND5A, ARHGEF39, F8, APOL4, TRIM71, ALKBH1, ZNF552,
ZNF185, PPP1R14A, ASNSD1, PDE7A, PLEKHG7, TP53RK, MORN3, ABCC4, FBXO4, PLXNB2, HNRNPH3, ARL13A, UBE2S, ICAM3, SLC25A2, LAMP3, PPFIA3, ACOT7, NCR1, SGF29, TBC1D22A, C3orf80, SCAF4, LHPP, ETFBKMT,
OLIG1, RPL27A, DBF4, LYSET, AP3B2, S1PR2, NEK2, WDTC1, UBE2O, GDF11, NIPSNAP3A, SLC35E2B, KLHL17, WFIKKN1, ID4, TTC39B, CRYGA, C1orf115, ZFPM1, ZDHHC21, ZFAND5, ARHGAP44, PPP1CC, PRKN, MELK,
POGLUT1, CCDC120, RAB7B, ABCA8, RNF103, PSMB10, ZCCHC17, CLPTM1L, SEC14L4, SF3A2, PSTPIP2, BCAS4, CRYGD, CNNM1, CGRRF1, VPS52, CYP2J2, SYT10, CHMP5, ENKUR, SAMD13, CHGA, DARS1, COMMD4, MAP3K6,
SLC36A1, CTTNBP2, AVPR2, SNX18, SLC66A2, ECSIT, PHLPP1, EDA2R, FBXO44, CLU, TAS1R1, MAPK14, RAMAC, FOXM1, FPR3, TESK1, BTBD18, FBXO45, ZFP91, BOC, SH3BP4, ARPP21, SRGAP2C, AP5S1, MTG1,
SCARB1, SNN, CCDC137, ZCCHC14, NPM2, ALPL, ALAS2, CYFIP2, TPCN2, GPR174, FZD9, RPS25, SNX17, SPECC1L, PES1, RECQL5, RND3, GPX7, NCF2, MR1, GATAD1, STOML1, RAB8B, SNAPC5, ZNF418,
STARD3, LOC102724594, APOL3, GBP2, WDR76, AASDHPPT, MTRNR2L1, VASP, NRBP1, CCL26, ZBTB41, MTLN, PTPRD, CPLANE1, TOMM40L, TFF1, ORMDL2, HSDL2, KCNU1, KEL, TMED5, RRN3, ARPC3, HTR2B, AUP1,
UGT1A6, ETNPPL, POC5, SPACA9, AQP3, PITHD1, ATAD2, IGF2R, ERC1, LPAR1, CHST3, IQSEC2, DGKQ, PGLYRP3, RAB1B, PTPN7, MAGEB4, DOCK7, LUZP6, SART1, PCDH7, MTMR14, TGFB2, SYNM, FNDC1,
TEX54, REXO4, ZBTB3, TSPYL4, SLC33A1, ABHD10, FOXRED2, CCDC126, PAK1, ABHD17C, ZNF273, GAPDH, ZNF517, CERCAM, FLT1, SLC7A8, FRS2, SPPL3, GDPD4, CIDEA, EXOC1, CCL5, ACAP2, CLDN14, ANKRD31,
COPS7B, TRRAP, TMEM114, ABCA10, ENKD1, C22orf23, GORAB, MBLAC1, ABCA4, ZNF549, NDUFAF1, PCGF5, NUP210, C4orf33, XPR1, DOCK8-AS1, HSPA1B, RNF144B, ESPL1, FAF2, TMEM223, CDC42EP5, USPL1, PSMB4, EEF1E1,
GTF2F2, ROR2, CPPED1, FAM89B, NUP42, ATL1, DBR1, KRABD2, CAMK4, ANP32D, SCAMP2, BAG1, PMPCB, UFC1, RNPC3, DLGAP1, IWS1, SGCD, SCTR, YTHDC1, ALKBH6, SPEN, LGI2, S1PR1, ADORA1,
IRGQ, ZNF655, ATOSA, PEBP1, PCF11, TOR1AIP1, MLLT10, HSCB, PIK3CG, ZNF696, TCP11L2, EXOC6, MTMR8, SIRT6, GGCX, YAF2, ARF5, CTNS, PLLP, ZBTB16, NDUFA9, OR51T1, C5orf63, ZNF287, CD4,
ZNF695, HBP1, ABCG5, NPAS1, STRAP, SINHCAF, CLCC1, FAM219A, TRAT1, RPL10, RGS20, ZNF446, POFUT1, TRIM66, SIPA1L3, GNAL, EHD1, EMC7, CDRT4, NSUN5, PTPN4, ANXA11, TOM1L1, MAP7D2, ZNF324B,
C1orf232, KRT3, GSTA4, CCNG2, SMAD2, MEF2D, MAPKAPK5, ZNF19, PPP1R12C, RELCH, UCP2, TCAP, AP3M1, KMT5A, VPS50, SCO2, GALNT12, SLC41A1, ANKRD50, RNF10, MMP11, RPS6KB1, EXOC1L, PGM1, PAM,
ACTR1A, SHOC1, DONSON, EFHD1, KCNT2, PTCH1, RACK1, VAV2, NCKIPSD, TRBV6-7, ZFP42, KLHDC7A, NEDD8, SZRD1, RANGAP1, NELFA, C19orf85, SDR39U1, DRC11L, INF2, FOLR2, TRIM8, GPHRA, PKP2, MTNAP1,
ATP5F1D, BRCA1, TMCC2, POC1B, ACY3, ZNF536, HBE1, CHODL, BICC1, ZNF284, TBC1D5, POLR2M, SLC26A4, ZNF345, SMAD7, HSPA1A, ITGAE, MDM4, PLSCR1, UBE3A, PHYHD1, IKZF3, SLC25A52, SP5, TAB3,
WDFY1, CD2BP2, CDH18, CD46, TOMM5, NXNL2, IFI16, SMYD3, USH1G, CTSE, OVCA2, FEN1, INTS6L, MS4A15, HDAC11, C15orf62, OR5A2, ZNF771, NAALADL1, AGMO, SPRING, C10orf105, KRABD3, TMEM63A, TTLL13,
MYCBP, C2orf92, ZNF333, TECPR2, PDE6D, SLC25A17, NRBP2, OSBPL11, HSPB3, POLG2, AIMP2, OSMR, MDH1B, YDJC, DAP3, IFT22, WBP1L, KMT2A, ANKRD9, BCAN, ST8SIA4, MRPL51, BCAP29, PGBD2, ADA2,
H1-10, OTUD5, LRBA, TMED3, GIMAP2, PKD1L2, LRRD1, MAPKAPK3, GRHL1, EPS8L1, GOLGA8A, THRB, FIGNL2, EFEMP2, D2HGDH, RMC1, RSPRY1, SNW1, MED7, LRRTM1, NUDCD2, MREG, LEMD2, RNF183, SLC6A8,
FOXP2, FBXO15, RAPGEF5, SIGMAR1, USP5, MED6, PCYT2, RICTOR, BTN3A1, PDE6H, TRPT1, TAS2R5, DPYSL4, RPS19BP1, FKSG62, OR1J2, CELF4, CUL7, ZNF846, UBXN1, PPT2, SAP25, ZBTB6, TRAPPC5, RSPH6A,
RTL9, TBCE, CAPRIN1, NIPBL, PRSS21, SYNPR, TMEM232, HOXB9, C11orf21, IGF1, MYOM2, AOAH, NPAS4, BNIP3L, PREB, R3HCC1L, ZBTB37, RIGI, ESM1, ZNF354A, GP1BA, SMIM20, CRTC3, PXYLP1, HCN3,
ZNF564, PTPRJ, ACSL3, SORBS1, KDM4A, OR4K17, PSMC2, SUCLG2, GALNT1, TASOR, PRDX5, MRPL2, SLC35G2, WFDC3, PLXNA3, CNOT11, SLC12A8, PBX2, TEDC2, LRRC8A, CBX7, TSR1, VWA5B1, RDH11, HABP4,
COL23A1, MEN1, HSBP1L1, SCAMP1, B9D2, TRAPPC2L, CLCN7, WDR25, RBIS, ITCH, SPINT3, C16orf95, XKR7, SLC35D4, RARRES1, CDK17, LDHA, RPL18, C1orf50, LPAR5, TTC23, CD164L2, ZNF550, CSNK1G1, COG6,
SPPL2B, GPNMB, THUMPD3, YWHAB, COL6A1, CENPC, MCFD2, TPPP3, BARHL2, TMEM14B, C20orf203, CES3, ABHD5, SEC13, FDX1, HROB, EIF6, GRIPAP1, VPS13D, SCRN2, RUVBL2, ERBB3, SIRAL1, GABRB2, RAD51D,
FAM24B, MCTP2, ADAMTS19, DENND10, ADGRG7, SLC36A4, CFAP410, CCDC42, RCHY1, USP40, RPS13, H3C15, RHEBL1, NEK6, BORCS7, TAF8, ANKRD36B, SCNN1G, CMTM2, SPINK4, ACRBP, FTCD, CTIF, NOP14, PDCD6,
SFXN3, ZNF211, MINK1, TLR3, ZNF689, TTC9C, ZFP90, CCDC3, SESN2, TLR7, OTC, FOXI3, ADIPOR2, RPS2, MYO3A, ZNF329, CDH11, GAD2, FNTB, POLM, ARHGEF11, CAMSAP2, LIMCH1, ARMH4, ARHGAP5,
C7, CD33, PIP5K1A, KNSTRN, SEC31A, TIMM9, ZNF223, NOL4L, ZNF708, CR1, CAMSAP1, BTBD1, RNF149, TCEA1, IMP3, ANKRD11, SHTN1, PRF1, KLF9, TMEM42, CAPSL, PLXNB1, SORL1, SCAP, FRAT2,
RIPOR1, WASHC2A, SCRT1, KRT2, ZNF16, NIT1, PRMT8, TMEM135, CEP170, CAPN10, ELOF1, TMEM9, TCTN2, KCNIP2, EXD3, DYNC2LI1, CDC37, EIF3J, PNRC2, SLC7A11, RAB2B, OR52K2, CCNB1IP1, CLINT1, DTD1,
TOR1A, SGCA, CAPRIN2, LRRC17, GOLGA1, POU2F2, HSPB2-C11orf52, MAP1A, HIGD2A, BCCIP, STAT2, CCDC125, PRLR, AP3B1, NDUFB3, TONSL, CFAP44, TXNRD3, KIF7, ZNF236, SERPINA7, ISYNA1, MTUS1, RESF1, C9orf85,
ZNF500, TRIM52, ALDH1B1, HECW2, CDK5R2, THAP11, TSPAN2, TGFB1, PRELID2, ACBD4, IFT20, GTF2IRD2, GPR85, ZNF358, SBDS, ERN1, SPON1, CTSC, PAPLN, PDE4C, ZNF146, CD151, ADD3, CP, BAALC,
MAD2L1, LOC402624, SETD4, H2AC21, CFAP299, AGAP4, NBPF19, LYZL2, HRK, PIP4K2C, NRBF2, RELN, SLC22A4, ZYG11A, SYN1, KDM5D, FUCA1, AIPL1, ZNF841, PVR, ZNF875, TMEM167B, IGLV4-69, HAUS7, AGO1,
ZFYVE28, N4BP3, PRPF6, TYW3, FLT3LG, ENOX2, SRF, GLYATL3, ZFYVE9, CDIPT, FAM78A, OCEL1, H4C1, CSGALNACT1, CLXN, NSUN7, ZNF514, ZNF92, NOPCHAP1, RIPOR2, IQGAP2, JAML, ZNF713, TIPE3, FAM193B,
VWA1, PDZK1, ZBED11, PCNX1, ZNF132, TOR1B, NDUFAF3, OGFR, MTHFD1L, UBE3B, FGFR2, MRM1, S1PR5, HMGXB4, ZNF773, CEP112, HSPBAP1, CASKIN2, SEMA4G, SUN1, CA3, LCNL1, ATP6V0B, GPC1, MRAP2,
KHDC1, CCDC124, PDE1B, PIGBOS1, SH3BGRL2, LYZ, RTL4, PHACTR2, NFASC, PIK3IP1, MRPS33, LAIR1, VAMP4, ADAM29, TMEM143, PIGX, TMEM225, CAPN1, AIG1, IL11RA, LRRC57, RAB29, ENSA, ZNF548, B4GALT6,
NOL7, HCN2, MRGBP, MACROD1, RITA1, CYB561, DRC9, LAMB2, DSCR8, TUBB, HTR5A, NOS3, LHX9, C9orf78, CDK15, ADAMTS17, TPSB2, RAPGEF4, TSR3, WDR31, PTCD1, ME2, GFI1, TMEM125, GGPS1,
CTRC, RASA4B, HRH4, CCNT2, TLR10, BRME1, LRP10, SLC22A13, MLXIP, CIB2, LMNTD1, INAVA, LMO4, CRAMP1, ZEB2, PDZD2, ATP6V1C2, RALGAPA2, ABITRAM, CYCS, PAFAH1B1, ACTG1, AOX1, FAM53A, ZNF610,
SMIM3, IGLV6-57, AKAP1, RAD52, VAMP7, BOD1L1, REN, CDC42EP4, PTPN1, NSUN3, SLC12A2, C2CD4A, C1orf105, MUL1, KCNJ6, BLOC1S2, SLC11A2, AAMDC, PHF7, DHX57, ELP2, TSPAN3, FEZ1, ZAR1L, KLHL24,
CSK, ZMAT4, CENPF, PACC1, FAM186B, CD82, LHFPL5, BRPF3, SUDS3, FBXL4, ZFP36L2, BTF3, LARP1, VCPKMT, JMY, CDK5RAP2, NEMP1, DHX16, SAMM50, EPS8, GALM, LMO7, CTHRC1, CIP2A, ARHGEF12,
TMPPE, ZBED8L, STMN3, POU2F1, CFAP77, PLEKHS1, TARS3, SARDH, ANKRD13D, ISG20L2, ZC2HC1A, UNC5B, CCSER1, CLIC4, KLF10, GLE1, RNF19A, HSD17B13, CRK, SASS6, PLD4, DLEU1, NME2, NR2E1, NFKBIB,
KDM1A, NLRP2, MED13, LRRC36, SPRYD4, IFI27L2, IRF1, APBA1, ARHGAP45, RRP8, RNF170, CCDC150, SNX24, METTL25B, ANKLE1, L1CAM, TRAV25, ASL, M6PR, CECR2, RRBP1, PLXDC2, LRMDA, RRP1B, VPS54,
NLRP12, RC3H1, NHERF2, BRF1, GIPC1, RTF1, GPR62, ERBB2, ERBIN, TNR, SLC37A3, PDCL, NOXA1, BMP4, CD44, MTSS1, MCMDC2, NLGN3, SLC35E4, TSHZ3, GZMM, SLC50A1, MMRN1, ZNF562, ZNF444,
NOAZFP, CIAO2B, UBA52, CAGE1, TCFL5, CCDC50, ATP1A2, DNAJC19, MAP2K2, HNMT, ZXDB, GUCA2A, BCR, PRKCSH, UBR7, SAV1, GCFC2, CCDC43, SNAI1, KCTD16, LARGE2, DRD2, GRTP1, C8orf58, ELL,
NCS1, TUSC1, METTL14, RCOR2, GRPEL2, ATG2A, THBD, FMO2, TP53BP2, PHYKPL, HDHD5, HTRA3, CYB561A3, IAH1, EP400, HNF4A, CCNJL, SIGLEC6, DHFR, ZC3H10, PCBP2, TRBV25-1, ADAM11, BMI1, H2AC14,
CMTR1, HDAC3, CHFR, RAPGEF3, KCNJ10, CFAP206, KPNA1, PDZK1IP1, C1QBP, PIK3CD, LUC7L, MSL1, CYB5B, CLP1, NDRG4, PAK6, BCAS3, SLC6A2, COX6C, UBE2J1, OR1A1, DHRS13, HESX1, ATAT1, NPFFR2,
RBMX, RGPD8, PTPRU, STAT1, AHNAK2, FBXO6, CIDEB, EBPL, ADAMTS1, PPP1R9B, ADGRV1, ZNF471, NFKBIL1, RDH14, FLII, ALDH1L1, CRTAM, TMEM123, ADSL, RBM25, TK1, INTS2, NFATC2, PER2, C19orf44,
RPS6KA5, ANXA2, SYTL1, ANAPC1, SLC6A3, HSPA4, SCRIB, HIRA, CACNA1G, WASF1, TSPAN17, RNH1, POLR3B, C5orf58, SLC39A10, CNOT6L, ZNF680, GLRX2, MIX23, USH2A, SUPT20H, WDR37, FUBP1, ANKRD28, SENP7,
GNB4, GOLM1, EHBP1L1, SLC27A4, NOVA2, NMRK2, ANKRD42, SH2D6, OGDHL, ZPBP, RABAC1, FCER2, ZBTB38, RSPH14, SLX4, SPOCK3, PHF21A, SLC6A7, ACO1, ABL1, TRDN, GID4, GCKR, PTPRH, CHST2,
SOX10, ZNF232, POLD4, ZNF629, COPB2, SMG7, ID2, KCNJ8, HOXB6, FAM234B, RPL36, EI24, TRERF1, PINX1, NT5C3B, DIPK1A, COX7C, DENND6A, PRKCZ, XYLT2, BLACE, NOA1, OSBP2, MAP4K2, RIOK1,
SFTPA2, TTPAL, SDHB, TRMT10B, PDE8A, ADNP, CSTPP1, KIF9, PTPRS, NDUFS7, SMYD4, MBOAT1, F2RL2, DOCK9, HK2, GJC1, MED28, FXN, ADA, METAP1D, COL9A1, ESYT1, ART5, PCGF3, PGPEP1L,
HBEGF, IVD, SCUBE1, USO1, PALD1, WNK1, PNMA2, LRRC8E, G3BP1, TRMT61A, TMEM202, SH3GL1, ZNF207, GABARAPL2, MMAA, SMPD4, WNK4, ZSCAN20, CDHR5, PRMT2IP, TXNL4B, MAGT1, SEPTIN5, TRIM38, ARF1,
ITFG1, FABP3, ANKRD37, CHMP4C, ITPR1, TMEM108, SLC30A2, SGPL1, DPP10, SLC25A53, PABPC1, PAPSS1, MORN2, MRPL33, EBF2, RPL26, KLHDC10, EDC4, UQCC3, RARG, LGR4, ZHX1, RTL10, PCDHB2, PCYOX1,
GET1, SELENOO, PLSCR2, AQP11, GPATCH1, NCEH1, PRPF4, MAN1B1, TSLIG2, LAMB3, RCC1, RHOV, MRPL15, GRAP2, FTO, CDR2, PLIN5, CAMKK1, TSPAN12, INO80E, IGHV1OR21-1, BLNK, ACBD6, MAP2K3, RBKS,
CARS1, TCP10L, BEAN1, RAD1, PNRC1, SLC39A9, LRRN2, DCUN1D4, GPCPD1, CADPS2, RAC1, NHLRC3, FAHD2B, VWA3B, RORC, ADAM10, KNDC1, SLC25A4, ADAT2, CAMK1G, NDUFC2-KCTD14, IL6ST, RPS21, TMPRSS12, C16orf46,
LARS1, SH3YL1, IGSF1, LRP5L, PAIP1, QPCTL, FADS6, H2BC13, IQCB1, SLC2A4, ZNF229, SUPV3L1, SDHAF2, CMTM1, SPINT1, PIGM, RAB3IP, RRAGD, PXT1, ARFGEF2, FGFR1, DDHD1, RNASEH1, PIGL, DPY19L1,
CFAP43, USP42, TMEM120B, WSB2, GM2A, DVL2, AIFM2, CARF, ZNF197, POR, ADAMTS10, VAC14, LMOD1, SQLE, P2RX4, SYNE2, ZDHHC4, CACNB2, DNAJA2, SHANK3, SH3GLB1, FAM50A, HK3, FTCDNL1, SCYL2,
HNRNPA0, BOLA3, NR3C1, MAPK8IP1, DNMT3A, BUB1B, TP53INP2, AIDA, TMEM141, SHLD1, LAPTM5, POPDC1, DNAJC1, CSAG1, LINC03042, UGCG, DMP1, ALKAL2, CLIP4, ZNF354B, SPC25, AREL1, PIR, CHRNA5, GALP,
DKK1, TM6SF1, MAGEF1, PDCD6IP, CCDC9B, DTWD2, SRSF4, HARBI1, TTC1, RAG2, CCDC86, HNRNPUL1, ITM2A, GRHL2, SLC15A4, AGT, ZC3HAV1, ANLN, NUDC, ST6GALNAC3, MMP23B, HSPA2, SLC16A9, ZNF417, ASIP,
DOT1L, RIPOR3, ELANE, DPPA3, TRAM1L1, IL23R, TTC9B, SIPA1L1, VCAM1, ELOVL6, MED12L, SCARB2, ATP2A1, AGO2, ZNF638, SUPT6H, ZNF860, SLC39A6, PAX7, AMPH, ZNF18, DMTN, B4GALNT4, NOM1, TSPAN31,
PIGV, CLPTM1, COASY, IRAG2, SREBF2, ZNF75D, TEX35, WDR46, PLCD4, SHKBP1, TLE4, KCTD19, BAIAP2, FMO1, ZNF233, ZBED1, ACLY, E2F7, SLC5A2, STIL, IL4R, TMEM68, CCDC14, NMD3, XKR9,
SMARCC2, PEX39, TSSC4, ZNF780B, RBSN, LLPH, PHB1, EIF2AK3, MAGEB16, SON, CXCL1, DNAH3, MAGOH, GPRC5A, NKAPD1, RARS1, HDAC2, DEF6, MAS1, ZNF133, PSMB9, CTBP1, PANK2, TMEM67, FBXL5,
GABARAPL1, TNRC6A, TRPM7, LTN1, MTCP1, RAB2A, MKKS, RBM34, BHMT, HACE1, PI4KA, SMPDL3A, EIF4E, ZNF750, OR51F1, PTGIS, CYB561D1, SARM1, DGKG, LRRC14, MMADHC, DNM3, PRXL2A, ANKS3, ZMYND15,
TNPO1, NUDT3, SLC38A8, PTPMT1, VCL, HMGCR, CPSF3, FAM162B, SMIM13, RPLP2, LARP1B, TRAF3IP2, ZNF837, PER3, BRF2, FBXO34, EXOSC10, PEX10, SEMA4D, VEPH1, HEATR5A, ALDH1A1, HOXC6, PKN3, RAB38,
IFNL1, PIK3R1, SLC25A16, ALB, TPTE, ZSWIM7, FUT1, HIPK4, TREML2, LIG4, COA7, FAM227A, AMOT, SALL4, FDXR, DEF8, IRAG1, SUSD6, NNT, AFAP1, PANX2, CEPT1, DTWD1, ASB7, MRPL52,
SMARCAD1, GCC2, LIMS1, ASH1L, DCAF1, ALDH18A1, SEC24A, FAAP20, ZNF568, CASP8, ITM2C, ZFP64, CLHC1, DECR1, CNR1, ZFAND2A, CNEP1R1, RBM46, LHB, TMEM74B, PIMREG, CENPH, MDM2, PREPL, BRI3BP,
SHBG, STARD13, CTDSP1, AKNA, FZD6, IL10, CCT5, RPP25, SENP6, CFAP65, H2AP, NQO1, ELMO2, GPR68, NSMCE2, TUSC2, ZNF622, IL12RB2, TAF9B, YY1AP1, CNNM4, ARMCX1, EXTL2, PRRG2, C8A,
AEN, EEF1E1-BLOC1S5, MKLN1, GLI1, OXCT1, NXPH3, H2AX, ARL6IP6, NDEL1, MEGF6, MAP3K11, RBL2, TSC1, MRPL4, ITPKC, STIMATE, ZMYND12, DZIP1L, RGS6, COPS5, MTHFS, TEPSIN, LRRC3C, PCNA, SLCO4A1,
UNC80, VSNL1, KPNA4, FASN, CPT1C, PPWD1, SBF2, IFIT2, OR10R2, CRY1, MAGI3, OAT, NSMAF, PUM2, STRIP2, STING1, ITGAV, CYP20A1, AHCY, ZNF623, DNHD1, ZNF414, NR6A1, TRAPPC2B, HK1,
GPR84, POLE3, DCUN1D2, CTC1, RNLS, NR1I2, CCNC, LPCAT1, ABHD16A, PURG, DUSP16, MRPS26, CPNE4, UBLCP1, SIAH2, PRAM1, PARG, SPIDR, ZFAND6, HES1, SP140L, ZHX1-C8orf76, RADX, PLK3, SDAD1,
AGA, UBR3, MPP3, LYL1, C9orf43, EYA1, PAN2, FBXO48, ZNF343, NPEPL1, SYBU, CHM, ARHGAP19, SNRPB2, IFNLR1, AIM2, BCL2L13, LPIN1, MIB2, BCKDHA, ISCA1, HERC3, ZNF790, OFD1, LZIC,
RENBP, SURF1, PPAN, KIF13A, IGFBPL1, BTBD3, ZNF69, RPL39, EVPL, STK24, ZNF225, MGAT4D, APP, SLC6A19, SMIM28, BNC2, APOO, DNA2, SRGAP2, OGA, EPB41L5, PRKDC, SEPTIN9, FOXC1, AGBL3,
ARHGEF18, PTMS, MYO1C, CELSR1, TRIB3, VSIG10L2, CNTN4, CYP27B1, HAX1, GNB2, GATA6, FANCI, TMEM18, ITGA2, C6orf52, ZNF428, ZNF20, PKP1, RAB33B, ACP7, EDDM3A, DRAP1, CD34, ANKRD45, ZNF430,
RPL28, MRAS, MRTFB, CTNNA2, BAIAP2L2, CCDC30, PBRM1, ADPRM, SNUPN, SLC25A35, PCDHA4, BLCAP, TEAD1, MUCL1, POMP, WDR91, HR, PCDH1, FGF9, DACH2, ROPN1L, XCL1, SLC35B4, FABP5, IMMP2L,
MIR1915HG, RPL22L1, FAM149B1, URB2, VSX1, DAGLA, RPS16, MCHR1, OPTN, ERICH1, TEKT3, SHISAL2B, ZFP37, PCDHAC1, ATP8B3, SCD, OPA1, POLE4, ARHGAP27, UBXN11, NEU1, RPS10-NUDT3, CYTL1, QKI, TSNARE1,
WDR55, BNIP5, ZNF593, TCF7, DTL, SLC2A14, TMC8, MBOAT2, WHAMM, USB1, SMC2, TMPO, NAT16, NUFIP1, SNRPF, RMND5A, TRAV12-2, SPSB3, TGFBR1, BPHL, HYKK, CCR3, STOML3, COPG2, RBM5,
RNPS1, FAM13A, ROMO1, ZFP1, PIWIL2, LRCH4, HLA-DMA, DENND1B, PEX11G, DNAJB9, DHRS7, PKIA, GTF2H3, ABCB4, CENPS, CACNA2D4, EFL1, BST1, PIWIL4, LGALS2, NDUFA12, GLIPR2, ATP7B, TRIM54, PNCK,
SCP2, PTPRC, ARL4D, GPR37L1, BBS12, BCLAF1, GSTP1, CBS, YEATS4, POLA2, ZIC1, FAXDC2, TMEM242, ZDHHC11, ZNF28, FEV, SULT1A1, TRAJ21, PIK3R3, REC8, DMAC2L, ABI1, TULP3, LRRC70, C19orf38,
NOP9, ABCA3, C1orf141, SIX5, RNF41, POLR2I, SH3BGRL, LEPROT, DNAH2, LINC02881, ACOT8, BAG2, KCNN3, PSMD3, ACKR5, B3GALT1, GPX3, NPY, BLZF1, PPP1R10, RAB28, FN3KRP, ABRACL, SACK1C, CDC6,
CNDP2, ACOX2, GRAMD1A, POLR2D, CWF19L1, SELENOW, SORD, TOMM40, NDRG2, SPOCD1, FBXO31, SEMA3F, IMPA2, TLR6, SSR1, COL4A2, FBXO2, CTCF, MPHOSPH9, PLPPR3, MVD, PRPF19, TIMM17B, TIAM2, CD3E,
MAPK8IP3, PYM1, SKAP2, RPS3A, TMEM192, FAM241B, APCS, SRSF7, MRPL38, CMC1, PSEN2, CCNB1, RSKR, TMEM174, PNISR, LILRA2, TENT5B, CEBPZOS, DYRK1A, ACVR1B, TTC39C, RNF216, RNF20, RAB5B, MRPS7,
FBXW9, PKN2, PTPN14, KPNA6, C11orf42, MRPL28, CPA1, NUP50, NFIB, HOXA13, MTREX, IPMK, GRIK3, SCN4B, CALB2, MRPL47, MCCC1, TRAV8-6, VDR, SKIDA1, ARHGDIG, ZNF155, SLC35C1, NAA40, COX14,
HCK, YY1, HOXC12, KCND1, RGN, RAB26, HACD3, SCG5, MED22, RNF220, PRKX, FAT2, POLH, MCOLN3, WNT3A, OR8U1, CCHCR1, ANAPC13, SBF1, CXCR6, PMS1, OR51B5, MEP1B, ADGRF4, PRDM10,
DRG1, TTR, MORN4, RAB39A, OVOL2, YPEL1, MCM4, LPO, SKIL, BEGAIN, XRRA1, MMAB, NENF, MAGI1, TPBG, ZKSCAN8, FBXL17, DOCK3, ZSWIM1, SLC44A2, RAB35, DOK1, LGALS3, ILDR2, H2AC6,
PPP1R14B, DPY19L4, MOSMO, TMEM244, ZBED8, DNAJC22, SERPINH1, ELN, DESI2, ZSCAN12, DNAH9, BPNT2, CCDC40, SCAPER, ZNF354C, GPRC5C, MMP15, DNAJC5, IPO9, RAD9A, KCNA7, MADD, METTL26, TMEM273, CSNK1G2,
DESI1, ZNF772, NPLOC4, LASP1, JAKMIP1, ZSCAN2, SEMA5B, NIPSNAP2, PAN3, HERC5, H2AC18, TMEM268, ING2, SUPT3H, HSPG2, TMOD1, MEGF8, GIPC2, TNIP2, AKAP5, SSNA1, RAVER2, CAPS2, GRK4, EID2,
MFGE8, AKAP13, TDRD7, ZNF878, OR52E6, TCP1, LIPC, KATNBL1, AP2M1, SCAF8, URB1, GNB5, LIF, SHMT1, RPRD1B, CPM, ASNS, RPS14, SHPRH, SPDL1, CORO1B, ITPKA, SH2D5, SELENOI, DNM1L,
ATP5PO, USP33, ZFPM2, VSIG10L, SORBS2, TRGV8, FRS3, SPATA9, GEMIN4, EIF2B4, NPDC1, CDKL1, WDR83, ARID3C, POLR1E, COX5A, KCNA10, DRAM2, P4HTM, CASD1, ZNF677, TIMCC, CCDC59, E2F5, C3orf38,
VPS9D1, MORC3, RCL1, PRDM4, CHRND, RNF187, EFNB2, EZH2, TFEC, ALDH1A2, GLIPR1L2, TSNAX-DISC1, KIAA0513, PRELP, EIF3M, CCSER2, PDCD11, TMEM230, PDAP1, DPPA2, METTL17, ZNF747, ARSK, PYCR1, RAD54L
